Gene list: PMC10291819-13287 2023 3380 MOESM11 ESM.pdf-50-HOXC11 HOXC11
Species: Homo sapiens
Database: Enrichr library Rummagene transcription factors
Study: PMC10291819
Set type: gene sets mined from supplementary tables of open-access papers
Resource: https://rummagene.com/

Genes (29):
- TRIM29 (tripartite motif containing 29)
- ST6GAL2 (ST6 beta-galactoside alpha-2,6-sialyltransferase 2)
- EGLN3 (egl-9 family hypoxia inducible factor 3)
- ICA1 (islet cell autoantigen 1)
- OGFRL1 (opioid growth factor receptor like 1)
- ATP8B3 (ATPase phospholipid transporting 8B3)
- PLS1 (plastin 1)
- ERC2 (ELKS/RAB6-interacting/CAST family member 2)
- FUT1 (fucosyltransferase 1 (H blood group))
- DAPK1 (death associated protein kinase 1)
- PDK4 (pyruvate dehydrogenase kinase 4)
- E2F8 (E2F transcription factor 8)
- SYNPO (synaptopodin)
- NAALAD2 (N-acetylated alpha-linked acidic dipeptidase 2)
- SYNPO2L (synaptopodin 2 like)
- RASAL3 (RAS protein activator like 3)
- SPAG17 (sperm associated antigen 17)
- AKAP5 (A-kinase anchoring protein 5)
- RASL10B (RAS like family 10 member B)
- RAB17 (RAB17, member RAS oncogene family)
- RPS6KA1 (ribosomal protein S6 kinase A1)
- STK33 (serine/threonine kinase 33)
- FABP4 (fatty acid binding protein 4)
- PLK2 (polo like kinase 2)
- PPP4R4 (protein phosphatase 4 regulatory subunit 4)
- RSPO2 (R-spondin 2)
- CHD7 (chromodomain helicase DNA binding protein 7)
- CDH20 (cadherin 20)
- EPHX4 (epoxide hydrolase 4)
